GO term: establishment or maintenance of cell polarity regulating cell shape
Species: Sus scrofa
Database: Gene Ontology annotations
Description: Any cellular process that results in the specification, formation or maintenance of a polarized intracellular organization or cell growth patterns that regulate the shape of a cell.
Identifier: GO:0071963
Parent terms: is a establishment or maintenance of cell polarity; is a regulation of cell shape
Aspect: biological process
Evidence codes: IBA biological aspect of ancestor

Genes annotated directly (2):
- PARVB (parvin beta): involved in, IBA
- PARVG (parvin gamma): involved in, IBA
